# oxyntic cell

Organism: Homo sapiens
Source: TISSUES (Jensen lab), knowledge channel; confidence from 1 to 5
Aspect: BrendaTissueOBO

Cells of the gastric glands which secrete hydrochloric acid and intrinsic factor.

Genes annotated directly (1):
- AKAP9 (A-kinase anchoring protein 9): confidence 4, UniProtKB-RC

Identifier: BTO:0001780
Parent terms: part of gastric gland
